# combined oxidative phosphorylation deficiency 35

Organism: Saccharomyces cerevisiae S288C
Source: Alliance of Genome Resources disease annotations
Evidence codes: IEA electronic annotation; ISS sequence or structural similarity

A combined oxidative phosphorylation deficiency characterized by global developmental delay with intellectual disability, microcephaly, and early-onset seizures that has material basis in homozygous or compound heterozygous mutation in the TRIT1 gene on chromosome 1p34.2.

Associated genes (1):
- MOD5 (tRNA dimethylallyltransferase): implicated, ISS based on TRIT1 (Hsa) PMID:32324744 | implicated via orthology, IEA based on TRIT1 (Hsa)

Identifier: DOID:0111464
Synonyms: COXPD35; TRIT1 DEFICIENCY; TRIT1-RELATED CONDITION
Parent terms: is a autosomal recessive disease; is a combined oxidative phosphorylation deficiency
